very-low-density lipoprotein particle remodeling
Homo sapiens, Harmonizome dataset GO Biological Process Annotations 2023

The acquisition, loss or modification of a protein or lipid within a very-low-density lipoprotein particle, including the hydrolysis of triglyceride by hepatic lipase or lipoprotein lipase and the subsequent loss of free fatty acid. (Gene Ontology, GO_0034372)

Link: http://amigo.geneontology.org/amigo/term/GO_0034372
Set type: biological process
Association: gene-biological process associations from curated gene annotations
Measurement: association by literature curation

Genes (8):
- APOA5 (apolipoprotein A5)
- LCP1 (lymphocyte cytosolic protein 1)
- LCAT (lecithin-cholesterol acyltransferase)
- CETP (cholesteryl ester transfer protein)
- LIPC (lipase C, hepatic type)
- APOA4 (apolipoprotein A4)
- APOC2 (apolipoprotein C2)
- APOE (apolipoprotein E)
